MCM6 (Saccharomyces cerevisiae): relations recorded in curated interaction databases

MCM6 interacts with ADH1 (BioGRID) [PMID 25172955]; CCR4 (BioGRID) [PMID 29158339]; CDC21 (IntAct/BioGRID) [PMID 11694596, 12480933, 15723534, 18662997, 19661920, 19896182 and 17 more]; CDC37 (BioGRID) [PMID 15633294]; CDC45 (IntAct/BioGRID) [PMID 15755447, 17018296, 21179020, 21362622, 25313033, 25659432 and 6 more]; CDC6 (IntAct) [PMID 23851460]; CDC7 (BioGRID) [PMID 9407029, 10508166, 19270162, 21070963, 24234446]; CDH1 (BioGRID) [PMID 22189709]; DBF4 (BioGRID) [PMID 19692334, 23549044]; DEF1 (BioGRID) [PMID 25172955]; ENO2 (BioGRID) [PMID 25172955]; HAP2 (IntAct) [PMID 21179020]; KRR1 (IntAct/BioGRID) [PMID 10688190]; MCM10 (IntAct/BioGRID) [PMID 9154825, 10688190, 22433841, 26686640, 26719337, 28270517 and 1 more]; MCM2 (IntAct/BioGRID) [PMID 12480933, 16093348, 18662997, 19896182, 19910535, 22250202 and 12 more]; MCM3 (IntAct/BioGRID) [PMID 12480933, 16093348, 19896182, 19910535, 22250202, 23851460 and 7 more]; MCM5 (IntAct/BioGRID) [PMID 11805826, 12480933, 16429126, 19106085, 19896182, 19910535 and 8 more]; MCM7 (IntAct/BioGRID) [PMID 12480933, 17895243, 19896182, 19910535, 22421151, 23851460 and 5 more]; MRC1 (BioGRID) [PMID 19620285, 25870112]; NAB2 (BioGRID) [PMID 19840948]; NDC80 (BioGRID) [PMID 15633294]; ORC1 (IntAct/BioGRID) [PMID 22045335, 23851460]; ORC2 (IntAct) [PMID 23851460]; ORC3 (IntAct) [PMID 23851460]; ORC4 (IntAct) [PMID 23851460].
MCM6 interacts with ORC5 (IntAct) [PMID 23851460]; ORC6 (IntAct) [PMID 23851460]; PGK1 (BioGRID) [PMID 25172955]; RFT1 (IntAct) [PMID 16554755]; RPS5 (BioGRID) [PMID 25172955]; SSA2 (IntAct/BioGRID) [PMID 16429126, 25172955]; TAF1 (IntAct) [PMID 21179020]; TAF9 (IntAct) [PMID 21734642].
MCM6 is in a complex with CDC21 (IntAct) [PMID 14681455, 15108800, 15928711]; MCM2 (IntAct) [PMID 14681455, 15108800, 15928711]; MCM3 (IntAct) [PMID 14681455, 15108800, 15928711]; MCM5 (IntAct) [PMID 14681455, 15108800, 15928711]; MCM7 (IntAct) [PMID 14681455, 15108800, 15928711].